Organism: Homo sapiens
Source: MSigDB 2026.2.Hs, GO biological process

Members (15):
CAVIN1, POLR1A, POLR1B, POLR1C, POLR1D, POLR1E, POLR1F, POLR1G, POLR1H, POLR2E, POLR2F, POLR2H, POLR2K, POLR2L, TTF1

Set: GOBP_TERMINATION_OF_RNA_POLYMERASE_I_TRANSCRIPTION
termination of RNA polymerase I transcription
Exact source: GO:0006363
